Nfatc3 (nuclear factor of activated T cells, cytoplasmic, calcineurin dependent 3)
Mus musculus, TransmiR v3, literature

Activated microRNAs (2):
- mmu-mir-153: cardiomyocytes, ChIP, Luciferase reporter assay; PMID 31903137
- mmu-mir-23a: PMID 24336651

Repressed microRNAs (1):
- mmu-mir-324: PMID 26633713
